Organism: Homo sapiens
Source: miEAA, NPInter mature

microRNAs (1):
- hsa-miR-506-3p

microRNA set: NONHSAG048793
